PMC7028128 F8
Homo sapiens, Enrichr library PFOCR Pathways 2023

Study: PMC7028128
Set type: genes read from a pathway figure of a published paper
Resource: https://pfocr.wikipathways.org/

Genes (15):
RPS6, EIF4B, EGF, MTOR, CDC42, BAD, MAP3K9, MAP2, BAX, MAP2K1, JUN, AKT3, MAP7, MAP2K4, EGFR
